Transcription factor: ETV3 (ETS variant transcription factor 3)
Species: Homo sapiens
Database: ChEA3 tissue library, cervix
Content: genes co-expressed with the factor in samples of this tissue

Co-expressed genes (300):
MAP3K7CL, ZNF100, PLA2G2D, BIRC3, SSH1, TOX4, CD226, DAPP1, SLC31A2, BTBD9, SDC3, TAF13, NOCT, CD47, MR1, PRKCB, ISY1, EYA1, LANCL3, ARID3A, PLSCR1, GPR85, GTF2H5, KCNJ3, IL7R,
ZNF527, TNFRSF9, DNMT3A, RPS6KA6, CYB5A, PDGFA, CABYR, SENP2, RP11-113I24.1, PEAK3, TRAF1, NFKB1, RUBCN, C4orf33, SDS, AARD, TRAPPC2B, MRPS23, RP11-38O23.4, MARVELD3, ADTRP, SAMHD1, TNFAIP8, CAMK2B, HSH2D,
MARVELD2, PDCD6IPP2, CTD-2061E19.1, RUNX3, PKNOX1, ERAP2, GBP3, FOXP1, CD274, RALYL, CLDND1, CCNB3P1, RNF144B, MB21D2, IDO2, GPR132, ZNF414, TTC39B, SERPINB9, NEDD4L, RAB21, TMEM273, N4BP2L1, TMEM106A, MX2,
KCNJ15, TPMT, ELF1, VNN1, CHST5, HS3ST3B1, FBXO48, STAT4, MAP3K13, PFDN4, CALCRL, ABRACL, CSF2RA, RP1-273G13.1, RPS18P13, SDHD, ZNF600, CHURC1-FNTB, FAM177A1, MS4A4A, DCUN1D3, ST18, BCL10, CYP20A1, PIGP,
SLC16A10, HBEGF, RPS23P7, MS4A7, AP005901.1, SLC11A1, LY86, TMBIM4, PKIB, TNRC6C, PTGIR, ZNF568, DOCK8, RP11-217O12.1, RPLP0P2, FYTTD1, TNFSF13B, FCN1, ZNF350, RPL21P11, MS4A6A, SYT14, ETV6, NLRP3, DPPA4,
TRA2A, ASGR2, RGS1, CTSLP2, PCDH9, HAVCR2, PTAFR, SERPINB8, MYL12A, DSE, PIK3R5, CNKSR2, CTSW, GSKIP, ZNF660, BEND2, HLA-F, GPR183, KMO, RPL10P3, GLTP, PARP11, SLC24A4, LAIR1, RP11-448G4.2,
PDE6B, SNX22, IL23A, ZPR1, PDCL3, BCDIN3D, APOBEC3A, ADA2, MPHOSPH6, EREG, TIMM21, CCR4, TSLIG1, TLR8, LPAR4, SCYL3, LGALS2, AC073055.2, RAB27A, GIMAP2, CTSS, GPALPP1, AICDA, MAFF, MRPS33,
HLA-DPB1, ANKRD44, C1orf174, NT5DC3, COQ10B, LIMS1, TET2, CLEC12A, PSMA6, BMPR1B, TNFSF10, RPL6P21, RP11-15G8.1, CLEC4E, NDUFC1, SAMSN1, SELENOH, CTD-2090I13.3, CADM1, CSTA, ZNF665, ATG10, DDX60L, NEUROD2, GABBR2,
SP100, HLA-DRA, SHLD1, ZNF90, GRM3, HOXA5, POLR1F, COMMD6, SINHCAFP3, CAPZA2, C3orf70, MRC1, LPXN, RP11-791G16.2, PSTPIP2, GBP4, F13A1, EAF2, UBTFL9, NAT1, GPR157, CMTM7, SEM1, FCGR2B, CD1E,
RCSD1, PLAC8, CD69, CXCL3, CD58, TBXAS1, DYNLT1, DNAJB6, CD300E, AOAH, EYA3, ACSL6, AHDC1, ATP5F1A, GPR84, CD4, ARHGEF26, STMP1, LILRA1, IL1B, LY9, BCAS2, CYTIP, RP11-339B9.1, NCF2,
RNASE6, PCDHA5, PTPN2, SRFBP1, PLAUR, CARD16, ZNF506, CD86, ISG20, COXFA4L3, OLR1, RPL34P26, CDKAL1, CD40, RRAGD, HEPACAM, LYZ, CRB1, CHRNB1, CCDC27, COMMD10, LAMP3, CD53, FGF23, RP11-209A2.1,
TRMT9B, APOBEC3G, DDX6, CD48, REL, TTYH2, CASP1, RPS7P10, POMP, TNFAIP3, FRMPD1, KLLN, PIK3AP1, RP11-347C12.3, PLXDC1, HYLS1, RP11-112N23.1, RP1-296G17.3, SLC4A8, SP110, RPS15AP5, CLIC2, SIRPB2, ICAM2, NDUFB5
